Organism: Macaca mulatta
Source: Gene Ontology annotations
Aspect: molecular function
Evidence codes: IEA electronic annotation

Genes annotated directly (1):
- AOX1 (aldehyde oxidase 1): enables, IEA

Further genes annotated to more specific terms (3):
- AOX2 (aldehyde oxidase 2)
- AOX4 (aldehyde oxidase 4)
- HAO1 (hydroxyacid oxidase 1)

GO term: oxidoreductase activity, acting on the aldehyde or oxo group of donors, oxygen as acceptor
Catalysis of an oxidation-reduction (redox) reaction in which an aldehyde or ketone (oxo) group acts as a hydrogen or electron donor and reduces oxygen.
Identifier: GO:0016623
Parent terms: is a oxidoreductase activity, acting on the aldehyde or oxo group of donors
Child terms with annotated genes: aldehyde oxidase activity (3); glyoxylate oxidase activity (1)
